sciatic nerve
Mus musculus, Alliance of Genome Resources curated wild-type expression

Identifier: EMAPA:18577
Parent terms: is a peripheral nerve; part of lumbosacral plexus
Aspect: anatomical structure

Genes expressed here (238):
- Sema6c: (TS28, knock-in reporter)
- Pak3: (TS28, western) PMID:38079473
- S100b: (TS26, immunohistochemistry) PMID:25176044; (TS23, immunohistochemistry) PMID:25176044; 2 more
- Acvrl1: (TS28, knock-in reporter)
- Dbn1: (TS28, knock-in reporter) PMID:24194600
- Nfatc4: (TS26, RT-PCR) PMID:23575864
- Fzd2: (TS28, knock-in reporter) PMID:24194600
- Scn1a: (TS28, RT-PCR) PMID:15746173
- Erbb2: (TS28, western) PMID:26115514; (TS28, western) PMID:28322798
- Scn8a: (TS28, RT-PCR) PMID:9295353; (TS28, RT-PCR) PMID:15746173
- Id4: (TS20, RT-PCR) PMID:9418957; (TS27, RT-PCR) PMID:9418957; 1 more
- Med12: (TS28, RT-PCR) PMID:23575864
- Cntf (ciliary neurotrophic factor): (TS28, RT-PCR) PMID:11160399; (TS28, knock-in reporter) PMID:24194600; 1 more
- Chst3: (TS28, knock-in reporter)
- Wtip: (TS28, knock-in reporter) PMID:24194600
- Micos13: (TS28, knock-in reporter) PMID:24194600
- Plin4: (TS28, knock-in reporter) PMID:24194600
- Tuba4a: (TS21, immunohistochemistry) PMID:28555754; (TS20, immunohistochemistry) PMID:28555754
- Cd9: (TS28, immunohistochemistry) PMID:8838570
- Calca: (TS27, immunohistochemistry) PMID:23462102
- Rdx: (TS28, immunohistochemistry) PMID:20830809
- Fscn1: (TS28, knock-in reporter) PMID:24194600
- Stmn1: (TS27, western) PMID:21880919; (TS28, western) PMID:21880919
- Gjc3: (TS28, northern) PMID:11501764
- Plcb3: (TS20, RT-PCR) PMID:9211987; (TS21, RT-PCR) PMID:9211987
- Mmp17: (TS28, knock-in reporter)
- Plp1: (TS28, immunohistochemistry) PMID:9253653; (TS28, RT-PCR) PMID:9253653
- Atp2a1: (TS28, RT-PCR) PMID:31199454
- Cdc42: (TS28, western) PMID:21880919
- Ptch2: (TS28, knock-in reporter)
- Lama1: (TS28, immunohistochemistry) PMID:12843252
- Ddit3: (TS28, knock-in reporter) PMID:24194600
- Megf9: (TS28, immunohistochemistry) PMID:16981854
- Tcf12 (transcription factor 12): (TS27, RT-PCR) PMID:9418957
- Inpp5e: (TS28, knock-in reporter) PMID:24194600
- Egr2: (TS27, immunohistochemistry) PMID:21068328; (TS26, RT-PCR) PMID:23575864; 5 more
- Grik5: (TS28, knock-in reporter)
- Nudt14: (TS28, knock-in reporter) PMID:24194600
- Ryr1: (TS28, immunohistochemistry) PMID:31199454
- Slc16a3: (TS27, RT-PCR) PMID:25762662; (TS25, RT-PCR) PMID:25762662; 2 more
- Slc39a7: (TS28, knock-in reporter) PMID:24194600
- Lef1: (TS28, knock-in reporter) PMID:24194600
- Caskin2: (TS28, knock-in reporter) PMID:24194600
- Cyth1: (TS24, western) PMID:23012656; (TS27, western) PMID:23012656; 1 more
- Nxn: (TS28, knock-in reporter) PMID:24194600
- Tfap2c: (TS20, RT-PCR) PMID:11553286; (TS23, RT-PCR) PMID:11553286; 1 more
- Lamc1 (laminin, gamma 1): (TS28, immunohistochemistry) PMID:16981854; (TS28, immunohistochemistry) PMID:20830809
- Id1: (TS23, RT-PCR) PMID:9418957; (TS20, RT-PCR) PMID:9418957; 1 more
- Wnt2b (wingless-type MMTV integration siteWNT): (TS28, knock-in reporter) PMID:24194600
- Atp8a1: (TS28, knock-in reporter)
- Pou3f1: (TS28, RT-PCR) PMID:21068328; (TS26, immunohistochemistry) PMID:8662541; 7 more
- Thy1: (TS28, immunohistochemistry) PMID:18675571
- Esrra: (TS28, knock-in reporter)
- Ctdspl (CTD small phosphatase like): (TS28, knock-in reporter) PMID:24194600
- Galnt17: (TS28, knock-in reporter) PMID:24194600
- Hgs: (TS28, RT-PCR) PMID:26115514; (TS28, western) PMID:26115514; 1 more
- Mapkapk2: (TS28, knock-in reporter)
- Ypel3: (TS28, knock-in reporter) PMID:24194600
- Grk5: (TS28, knock-in reporter)
- Kcna1: (TS28, knock-in reporter) PMID:24194600
- Pak5: (TS28, western) PMID:38079473
- Akt1 (Akt serine/threonine kinase 1): (TS27, western) PMID:21880919; (TS28, western) PMID:21880919
- Syne3: (TS28, knock-in reporter) PMID:24194600
- Ctdp1: (TS28, western) PMID:33408128
- Rac1: (TS28, western) PMID:21880919
- Zhx3: (TS28, knock-in reporter) PMID:24194600
- L1cam: (TS28, western) PMID:10103075
- Antkmt: (TS28, knock-in reporter) PMID:24194600
- Pak4: (TS28, western) PMID:38079473
- Slc16a7: (TS27, RT-PCR) PMID:25762662; (TS25, RT-PCR) PMID:25762662; 1 more
- Slc16a1: (TS28, RT-PCR) PMID:25762662; (TS28, immunohistochemistry) PMID:25762662; 2 more
- Kifc2: (TS28, western) PMID:9115736
- Sox10: (TS21, immunohistochemistry) PMID:34093128; (TS24, immunohistochemistry) PMID:34093128
- Vti1a: (TS28, knock-in reporter) PMID:24194600
- Fzd1: (TS28, knock-in reporter)
- Zzef1: (TS28, knock-in reporter) PMID:24194600
- Metrn: (TS27, RNA in situ) PMID:15085178
- Erf (Ets2 repressor factor): (TS28, knock-in reporter) PMID:24194600
- Cox15: (TS28, knock-in reporter) PMID:24194600
- Dpm3: (TS28, knock-in reporter) PMID:24194600
- Nin: (TS28, knock-in reporter) PMID:24194600
- Lmbr1l: (TS28, knock-in reporter)
- Gja10: (TS28, northern) PMID:10329667
- Emp3: (TS28, northern) PMID:9204931; (TS28, immunohistochemistry) PMID:9204931; 1 more
- Klf9: (TS28, knock-in reporter) PMID:24194600
- Gan: (TS28, western) PMID:21486449
- Fig4: (TS28, western) PMID:22157617; (TS27, western) PMID:22157617
- Casc3: (TS28, knock-in reporter) PMID:24194600
- Nrg1: (TS27, western) PMID:21880919; (TS28, western) PMID:28322798; 1 more
- Nfasc (neurofascin): (TS28, immunohistochemistry) PMID:31427429; (TS28, immunohistochemistry) PMID:26647347
- Lpar3: (TS28, RT-PCR) PMID:11313151
- Mtmr2: (TS28, knock-in reporter)
- Prkcq: (TS28, knock-in reporter) PMID:24194600
- Stam: (TS28, RT-PCR) PMID:26115514; (TS28, western) PMID:26115514
- Pfkfb4: (TS28, knock-in reporter) PMID:24194600
- Adgrb2: (TS28, knock-in reporter)
- Yy1: (TS26, RT-PCR) PMID:23575864
- Gsk3b: (TS28, knock-in reporter)
- Nefm (neurofilament, medium polypeptide): (TS21, immunohistochemistry) PMID:11180954; (TS21, immunohistochemistry) PMID:20573699; 6 more
- Sparc: (TS28, immunohistochemistry) PMID:18366138
- Foxk2: (TS21, RT-PCR) PMID:9211987; (TS20, RT-PCR) PMID:9211987
- Tpt1: (TS20, RT-PCR) PMID:9211987; (TS21, RT-PCR) PMID:9211987
- Cdkn1a: (TS28, knock-in reporter) PMID:24194600
- Mpz: (TS27, RNA in situ) PMID:15085178; (TS24, western) PMID:23012656; 6 more
- Lama4: (TS28, knock-in reporter) PMID:24194600; (TS28, immunohistochemistry) PMID:12843252
- Tfap2a: (TS21, immunohistochemistry) PMID:34093128; (TS28, RT-PCR) PMID:11553286; 5 more
- Scn3a: (TS28, RT-PCR) PMID:15746173
- Erbb3 (erb-b2 receptor tyrosine kinase 3): (TS28, western) PMID:28322798
- Cilk1: (TS28, knock-in reporter) PMID:24194600
- Adamts15: (TS28, knock-in reporter) PMID:24194600
- Tsg101: (TS28, western) PMID:26115514
- Arih2: (TS28, knock-in reporter) PMID:24194600
- Thbd: (TS28, knock-in reporter) PMID:24194600
- Ube2j1: (TS28, knock-in reporter) PMID:24194600
- Lats2: (TS28, knock-in reporter)
- Ikzf5 (IKAROS family zinc finger 5): (TS28, knock-in reporter) PMID:24194600
- Pak2 (p21 (RAC1) activated kinase 2): (TS28, western) PMID:38079473; (TS28, immunohistochemistry) PMID:38079473; 2 more
- Ppm1f (protein phosphatase 1F (PP2C domain containing)): (TS28, knock-in reporter)
- Coro1a: (TS28, knock-in reporter) PMID:24194600
- Vwa1: (TS28, knock-in reporter) PMID:24194600
- Snph: (TS28, knock-in reporter) PMID:24194600
- Rgs5: (TS28, knock-in reporter)
- Gkn1: (TS28, knock-in reporter) PMID:24194600
- Scn2a: (TS28, RT-PCR) PMID:15746173
- Psmf1: (TS28, knock-in reporter) PMID:24194600
- Mid1ip1: (TS28, knock-in reporter) PMID:24194600
- Adamts5: (TS28, knock-in reporter)
- Cd248: (TS28, knock-in reporter) PMID:24194600
- Lif: (TS28, RT-PCR) PMID:11160399
- Ppp1r12a: (TS28, western) PMID:21880919
- Mat2a (methionine adenosyltransferase 2A): (TS28, knock-in reporter) PMID:24194600
- Prss12: (TS28, knock-in reporter)
- Notch3: (TS28, knock-in reporter) PMID:24194600
- Slc9a6: (TS28, knock-in reporter)
- Fzd4: (TS28, knock-in reporter) PMID:24194600
- Ntrk2: (TS21, RNA in situ) PMID:2171894; (TS28, western) PMID:26115514; 1 more
- Arf6: (TS28, western) PMID:23012656
- Col28a1 (collagen, type XXVIII, alpha 1): (TS28, immunohistochemistry) PMID:20830809
- Tubb3: (TS28, western) PMID:18558633
- H3f3b: (TS28, knock-in reporter) PMID:24194600
- Capn7: (TS28, knock-in reporter)
- Spock1: (TS28, immunohistochemistry) PMID:10842087; (TS28, RNA in situ) PMID:10842087
- Prx: (TS28, immunohistochemistry) PMID:21068328; (TS27, immunohistochemistry) PMID:21068328; 1 more
- Gnpda2: (TS28, knock-in reporter) PMID:24194600
- Uchl1: (TS28, RT-PCR) PMID:15746173
- Synm: (TS28, knock-in reporter) PMID:24194600
- Col6a2: (TS28, knock-in reporter) PMID:24194600; (TS28, immunohistochemistry) PMID:31199454
- Psen1: (TS28, knock-in reporter) PMID:24194600
- Cdk9: (TS28, knock-in reporter) PMID:24194600
- Ap4e1: (TS28, knock-in reporter) PMID:24194600
- Morc2a: (TS27, western) PMID:30624633; (TS28, RT-PCR) PMID:30624633; 3 more
- Fyn: (TS26, western) PMID:28275669
- Pak6: (TS28, western) PMID:38079473
- Nefl: (TS28, western) PMID:21486449; (TS28, western) PMID:18558633
- Sptbn1: (TS20, RT-PCR) PMID:9211987
- Tgfbr1: (TS28, knock-in reporter)
- Bacc1: (TS28, knock-in reporter) PMID:24194600
- Mpzl1: (TS28, knock-in reporter) PMID:24194600
- Fzd8: (TS28, knock-in reporter)
- Gfap (glial fibrillary acidic protein): (TS26, immunohistochemistry) PMID:28275669; (TS28, immunohistochemistry) PMID:7546735; 1 more
- Arf1: (TS28, western) PMID:23012656
- Cntnap1: (TS28, immunohistochemistry) PMID:20830809; (TS28, immunohistochemistry) PMID:31427429; 1 more
- Il6ra (interleukin 6 receptor, alpha): (TS28, knock-in reporter) PMID:24194600
- Axl (AXL receptor tyrosine kinase): (TS28, knock-in reporter)
- Sema5a: (TS28, knock-in reporter)
- Pax3: (TS28, RNA in situ) PMID:7546735; (TS22, RNA in situ) PMID:7546735
- Lrrc8a: (TS28, knock-in reporter) PMID:24194600
- Afap1l2: (TS28, knock-in reporter) PMID:24194600
- Casp12: (TS28, knock-in reporter)
- Cntnap2 (contactin associated protein-like 2): (TS28, immunohistochemistry) PMID:26647347
- Iws1: (TS28, immunohistochemistry) PMID:30208029
- Cxcl12: (TS28, knock-in reporter) PMID:24194600
- Ch25h: (TS28, knock-in reporter) PMID:24194600
- Ighmbp2 (immunoglobulin mu DNA binding protein 2): (TS28, immunohistochemistry) PMID:15269181
- Ranbp2: (TS28, knock-in reporter) PMID:24194600; (TS28, immunohistochemistry) PMID:31427429
- Gpr20: (TS28, knock-in reporter) PMID:24194600
- Thbs1: (TS28, knock-in reporter) PMID:24194600
- Ppm1g: (TS28, knock-in reporter)
- Inf2: (TS28, knock-in reporter) PMID:24194600
- Adipor2: (TS28, knock-in reporter)
- B3galt2: (TS28, knock-in reporter)
- Cfap276: (TS28, western) PMID:31199454; (TS28, RT-PCR) PMID:31199454
- Fndc3b: (TS28, knock-in reporter) PMID:24194600
- Adra2a (adrenergic receptor, alpha 2a): (TS28, knock-in reporter) PMID:24194600
- Dmp1: (TS28, knock-in reporter) PMID:24194600
- Chl1: (TS28, western) PMID:10103075
- Hspb3: (TS28, immunohistochemistry) PMID:27567740
- Hacl1: (TS28, knock-in reporter) PMID:24194600
- Cntn2: (TS28, immunohistochemistry) PMID:8089271
- Dag1: (TS28, immunohistochemistry) PMID:12843252
- Eno2: (TS28, RT-PCR) PMID:15746173
- Ndrg1: (TS28, knock-in reporter) PMID:24194600
- Ube3c: (TS28, knock-in reporter) PMID:24194600
- Egfr: (TS28, western) PMID:26115514
- Phpt1: (TS28, knock-in reporter) PMID:24194600
- Prph: (TS28, immunohistochemistry) PMID:20830809; (TS28, immunohistochemistry) PMID:21068328; 1 more
- Rabl6: (TS28, knock-in reporter) PMID:24194600
- Jun: (TS27, western) PMID:18490512; (TS28, western) PMID:18490512; 1 more
- Gjc1: (TS28, knock-in reporter) PMID:24194600
- Rhoa: (TS28, western) PMID:21880919
- Akr1b1: (TS28, northern) PMID:7851421
- Nefh: (TS28, immunohistochemistry) PMID:16981854; (TS28, immunohistochemistry) PMID:31199454; 3 more
- Lama2: (TS28, immunohistochemistry) PMID:12843252
- Il33: (TS28, knock-in reporter) PMID:24194600
- Mapk8: (TS28, western) PMID:21880919
- Dctn2: (TS28, knock-in reporter) PMID:24194600
- Cacnb2 (calcium channel, voltage-dependent, beta 2 subunit): (TS28, knock-in reporter) PMID:24194600
- Cdh11: (TS28, northern) PMID:9675053
- Id3: (TS20, RT-PCR) PMID:9418957; (TS23, RT-PCR) PMID:9418957; 1 more
- Eps15: (TS28, western) PMID:26115514
- Id2 (inhibitor of DNA binding 2): (TS23, RT-PCR) PMID:9418957; (TS20, RT-PCR) PMID:9418957; 1 more
- Dock7: (TS28, western) PMID:21880919
- Pak1: (TS26, western) PMID:38079473; (TS28, western) PMID:38079473; 1 more
- Rnf10: (TS28, knock-in reporter) PMID:24194600
- Sbf2 (SET binding factor 2): (TS27, RT-PCR) PMID:16750429
- Pygo2: (TS28, knock-in reporter) PMID:24194600
- Tnnc2: (TS28, RT-PCR) PMID:31199454
- Casq1: (TS28, RT-PCR) PMID:31199454
- Sostdc1: (TS28, knock-in reporter) PMID:24194600
- Acvr1: (TS28, knock-in reporter) PMID:24194600
- Med12l: (TS28, RT-PCR) PMID:23575864
- Vps39 (VPS39 HOPS complex subunit): (TS28, knock-in reporter) PMID:24194600
- Mbp: (TS28, immunohistochemistry) PMID:25762662; (TS28, immunohistochemistry) PMID:38079473; 4 more
- Actg1: (TS28, knock-in reporter) PMID:24194600
- Adgre5: (TS28, knock-in reporter)
- Thbs4: (TS28, knock-in reporter)
- Celsr2: (TS28, knock-in reporter)
- Prelp: (TS28, knock-in reporter) PMID:24194600
- Mettl28 (methyltransferase like 28): (TS28, knock-in reporter) PMID:24194600
- Fth1: (TS28, knock-in reporter) PMID:24194600
- Cyren (cell cycle regulator of NHEJ): (TS28, knock-in reporter) PMID:24194600
- Fabp3: (TS28, northern) PMID:7956838
- Lum: (TS28, knock-in reporter) PMID:24194600
- Fnta: (TS28, knock-in reporter) PMID:24194600
- Tmem184b: (TS28, knock-in reporter) PMID:24194600
- Adgrg6: (TS28, knock-in reporter) PMID:31215653; (TS26, RT-PCR) PMID:23575864
- Bdnf: (TS28, RT-PCR) PMID:26115514
- Rgs4: (TS28, knock-in reporter)
